# epithelial cell morphogenesis

Organism: Gallus gallus
Source: Gene Ontology annotations
Aspect: biological process
Evidence codes: IBA biological aspect of ancestor; IEA electronic annotation

The change in form that occurs when an epithelial cell progresses from its initial formation to its mature state.

Genes annotated directly (1):
- POF1B (premature ovarian failure, 1B): involved in, IBA; IEA

Genes annotated directly: involved in, IEA (5):
DACT2 VSIG1 RILPL2 GRHL2 RILPL1

Further genes annotated to more specific terms (6):
COL18A1, EMID1, AMOTL2, STC1, CDH5, LUZP1

Identifier: GO:0003382
Parent terms: is a cell morphogenesis; part of epithelial cell development
Child terms with annotated genes: endothelial cell morphogenesis (5); apical constriction (1)
